Organism: Homo sapiens
Source: miEAA, GO Annotations indirect mature

microRNAs (158):
hsa-miR-4786-3p, hsa-miR-545-5p, hsa-miR-4452, hsa-miR-4676-5p, hsa-miR-30a-3p, hsa-miR-421, hsa-miR-3682-3p, hsa-miR-568, hsa-miR-548aq-3p, hsa-miR-495-3p, hsa-miR-412-3p, hsa-miR-30e-3p, hsa-miR-656-3p, hsa-miR-7-2-3p, hsa-miR-8485, hsa-miR-4258, hsa-miR-218-5p, hsa-miR-6837-3p, hsa-miR-106b-5p, hsa-miR-572, hsa-miR-922, hsa-miR-3614-3p, hsa-miR-19a-3p, hsa-miR-6515-3p, hsa-miR-297,
hsa-miR-548ah-3p, hsa-miR-7-5p, hsa-miR-122-5p, hsa-miR-6127, hsa-miR-143-5p, hsa-miR-26b-5p, hsa-miR-6133, hsa-miR-378a-3p, hsa-miR-552-3p, hsa-miR-410-3p, hsa-miR-7843-3p, hsa-miR-4510, hsa-miR-95-5p, hsa-miR-3126-5p, hsa-miR-515-5p, hsa-miR-3652, hsa-miR-16-5p, hsa-miR-548f-3p, hsa-miR-548j-3p, hsa-miR-3163, hsa-miR-519e-5p, hsa-miR-6833-3p, hsa-miR-5680, hsa-miR-6754-3p, hsa-miR-183-3p,
hsa-miR-4740-3p, hsa-miR-455-3p, hsa-miR-8052, hsa-miR-3691-3p, hsa-miR-3199, hsa-miR-4430, hsa-miR-5695, hsa-miR-6807-5p, hsa-miR-764, hsa-miR-615-3p, hsa-miR-1207-3p, hsa-miR-4789-3p, hsa-miR-3924, hsa-miR-30d-3p, hsa-miR-34a-5p, hsa-miR-365a-5p, hsa-miR-551b-5p, hsa-miR-548ar-3p, hsa-miR-567, hsa-miR-6501-5p, hsa-miR-4789-5p, hsa-miR-504-3p, hsa-miR-5688, hsa-miR-433-3p, hsa-miR-190a-3p,
hsa-miR-877-5p, hsa-miR-223-5p, hsa-miR-4707-3p, hsa-miR-6809-3p, hsa-miR-484, hsa-miR-889-3p, hsa-miR-466, hsa-miR-19b-3p, hsa-miR-4282, hsa-miR-6890-3p, hsa-miR-1306-5p, hsa-miR-125b-2-3p, hsa-miR-4744, hsa-miR-548am-3p, hsa-miR-6875-5p, hsa-miR-6734-5p, hsa-miR-5571-5p, hsa-miR-4635, hsa-miR-6083, hsa-miR-375-3p, hsa-miR-6858-3p, hsa-miR-4709-5p, hsa-miR-513b-5p, hsa-miR-127-5p, hsa-miR-744-3p,
hsa-miR-367-5p, hsa-miR-4530, hsa-miR-208a-3p, hsa-miR-556-5p, hsa-miR-208b-3p, hsa-miR-577, hsa-miR-6804-5p, hsa-miR-5691, hsa-miR-3121-3p, hsa-miR-124-3p, hsa-miR-365b-5p, hsa-miR-548x-3p, hsa-miR-5011-5p, hsa-miR-1277-5p, hsa-miR-6834-5p, hsa-miR-7-1-3p, hsa-miR-4509, hsa-miR-1304-3p, hsa-miR-3135b, hsa-miR-3161, hsa-miR-4423-5p, hsa-miR-5582-3p, hsa-miR-1226-5p, hsa-miR-6873-5p, hsa-miR-499a-5p,
hsa-miR-548aj-3p, hsa-miR-548ae-3p, hsa-miR-6805-3p, hsa-miR-4639-3p, hsa-miR-1-3p, hsa-miR-4695-3p, hsa-miR-4753-3p, hsa-miR-1305, hsa-miR-4798-3p, hsa-miR-6129, hsa-miR-4778-3p, hsa-miR-7154-5p, hsa-miR-7159-5p, hsa-miR-6130, hsa-miR-331-3p, hsa-miR-548az-3p, hsa-miR-4457, hsa-miR-4768-5p, hsa-miR-548a-3p, hsa-miR-3935, hsa-miR-1295b-3p, hsa-miR-766-5p, hsa-miR-4643, hsa-miR-1267, hsa-miR-582-5p,
hsa-miR-519d-5p, hsa-miR-575, hsa-miR-629-3p, hsa-miR-548e-3p, hsa-miR-526b-5p, hsa-miR-3194-3p, hsa-miR-505-3p, hsa-miR-6794-3p

microRNA set: diacylglycerol kinase activity (GO:0004143)
